Transcription factor: ZNF8 (zinc finger protein 8)
Species: Homo sapiens
Database: ChEA3 tissue library, skin
Content: genes co-expressed with the factor in samples of this tissue

Co-expressed genes (300):
SLC35E3, MCF2L2, ZBTB8B, SSTR2, NIBAN3, ACBD7, ZNF587, RP11-307A17.2, C5AR2, CHST6, AP4S1, CA5A, HINFP, ZNF556, OLA1P3, ZNF793, SAG, ZNF844, ZNF506, ZNF382, ZNF101, ZNF766, SCAND2P, CDKL5, RP11-286N22.8,
ZNF713, LRCH3, FAM227A, TSLIG3C, GALR1, PCDHA4, TOGARAM2, MAPKAPK5, PEX26, ZNF383, ZNF814, L2HGDH, KIR3DX1, KCNB1, RPS6KA5, ACOT11, ZNF154, CTCFL, ZNF850, HELB, HCAR1, EYS, ZNF445, RP11-153M7.3, ATCAY,
KLRD1, A1BG, CHST12, FCAR, ZNF891, MBD5, SLC60A2, CHRNA7, CFAP92, FAM221A, FRRS1L, INPP5B, ZNF788P, CTD-2554C21.2, ZBTB8A, TSSC2, C4orf36, C12orf76, METTL2B, RP11-252A24.2, EML6, ZNF674, ADAMTSL3, PKD1L2, MPLKIP,
ZNF774, MTO1, OPHN1, C4BPB, NPFFR1, C15orf40, SLC27A5, PGM5P2, CNKSR3, RASGRP3, CCDC30, PARP15, ZNF714, RP11-169L17.3, CYP3A5, SPIB, AGO3, ZNF665, HERC2P8, MORN3, ORC4, PPP5D1P, DRAXIN, RP5-1000K24.2, ZNF765,
GLIPR1L2, ZNF562, HERC2P5, KIF6, ASB3, NCMAP, ZNF90, RNF125, C2orf81, ZNF26, TMEM120B, DACT3, SCIMP, ATP6V0A2, TMEM192, IRGQ, KIAA1328, SLC14A2, CATSPERG, DMAC2L, ZNF557, PTCHD1, MRPS17P1, MGAT4C, EFCAB12,
SPATA6L, F2RL3, OPRD1, CRYBB2P1, ZNF431, TMEM213, RP11-586D19.1, HAMP, XKR9, GOSR1, SPN, TRIM73, ADGRG2, SERPINA10, GTF2IRD2, WDR31, SCAI, LRRC57, KLB, ANKLE1, MED28, ZNF785, MEFV, FAM228B, SLC28A2,
MSH5, ZNF554, SFXN2, ZNF519, CACNG8, SLC11A1, NR5A2, ZNF169, MDM4, RDH16, TMEM236, C2orf92, FAM47E, USP8, SCN3B, CAPS, ZBTB25, AP3B2, METTL21A, MPV17L, MAPT, LINC02898, CYSLTR1, ORAI2, NUGGC,
WTIP, FGF13, TCF23, ZKSCAN3, KIAA2012, GSG1, P2RX5-TAX1BP3, HYPK, PDZD7, PLEKHD1, SLC1A6, ZNF675, PTGR2, ZNF724, IYD, PDE6A, PPIP5K2, ACSM2B, NLRP12, LINC02210, PDE4C, CRX, BCAS4, EFHC1, CTD-2521M24.4,
WDPCP, TAF8, RNF115, TCTN1, CATSPERB, LY9, NANOG, TPTEP1, OPA3, SMAD2, RNFT2, EFCAB3, TMC2, GYG2P1, TCAF2, FBXL18, SLC52A1, RPAP2, HTRA4, HEMK1, NOPCHAP1, CPAMD8, PRR19, ODF2L, LA16C-431H6.6,
TMEM266, CCDC150, ADGRD2, ZNF620, CCDC90B, FTO, HLA-L, KCNA7, RPAIN, AFG2A, PTGES3L, ZNF471, GEMIN6, USP49, RILPL2, ZNF37BP, COL28A1, USHBP1, WHAMMP2, AC073065.3, RIMS2, ZBTB3, WHAMMP3, ZNF430, LAIR1,
AC156455.2, ABHD1, ACTR3B, SPIRE2, ATP1A4, IL12RB1, RILPL1, ABI2, SLC2A5, SLC19A3, ST3GAL2, CYP1A2, CTRC, TPTE2P2, TERB1, ASB18, ABHD18, EPC1, CFAP54, CLN5, ABRAXAS1, CEACAM22P, NMNAT1, ARHGAP28, ZNF347,
ZNF789, ZNF264, RP11-455G16.1, ATP9B, CTC-281F24.3, ZNF726, FAM241A, CBFA2T2, ACSM2A, ST8SIA5, RPS6KL1, LRTOMT, CCDC125, ETF1P2, AKAP5, TYW5, ZNF660, UNC13C, MYT1L, ZNF829, L3MBTL1, C5AR1, IGSF6, CLN3, ZNF280D
